Organism: Homo sapiens
Source: Gene Ontology annotations
Aspect: molecular function
Evidence codes: IEA electronic annotation

Genes annotated directly (1):
- PTDSS2 (phosphatidylserine synthase 2): enables, IEA

GO term: CDP-diacylglycerol-serine O-phosphatidyltransferase activity
Catalysis of the reaction: CDP-diacylglycerol + L-serine = CMP + O-sn-phosphatidyl-L-serine.
Identifier: GO:0003882
Parent terms: is a CDP-alcohol phosphatidyltransferase activity
